# Thyrotoxicosis

Organism: Homo sapiens
Source: Harmonizome dataset DISEASES Text-mining Gene-Disease Association Evidence Scores 2025
Set type: disease
Association: gene-disease associations from automated text-mining of biomedical literature
Measurement: association by text-mining

A thyroid gland disease that is characterized by excess thyroid hormone. (Human Disease Ontology, DOID_7997)

Genes (245):
TG, TSHR, TPO, KCNJ18, SERPINA7, SLC16A2, THRB, TRH, INS, PTH, POMC, CRP, DIO2, TXNRD2, SCN4A, SHBG, CTLA4, ACE2, SLC5A5, CACNA1S, ALB, PRL, SLCO1C1, SLC16A10, IL6,
REN, PDCD1, GPT, SST, TSHB, THRA, KCNJ2, IGF1, ACE, CD274, IFNA1, KCNE3, DIO3, ATP5PO, BGLAP, TTR, PXDNL, TNFRSF25, PXDN, TMPRSS2, CKMT2, CKM, CKMT1B, IFNA2, CKB,
IFNA16, IFNA7, IFNA21, IFNA14, IFNA10, IFNA8, IFNA6, IFNA17, IFNA5, IFNA13, IFNA4, F2, NPPB, MYH14, CD4, PTPN22, TNF, DIO1, FOXE1, GCG, LEP, CD8A, GNAS, IL2, IYD,
HLA-B, CGA, IFNG, PTHLH, IL1B, PAX8, VWF, HLA-DRB1, TNFRSF10A, PIK3C2A, F3, SLC30A10, NPPA, GHRH, SLC30A8, ATP12A, ATP4A, AVP, RET, BRAF, SLC26A4, UCP3, GPT2, CD40, TNFSF11,
ADRB2, UCP1, CRH, THRSP, AGT, SPATA31D4, NKX2-1, ATP2A2, KCNA5, GNRH1, GHRL, TAAR1, CXCL8, PDCD1LG2, PTPRN, IL1A, IGF1R, GAD2, HLA-DPB1, DNAH8, IL10, ADRB1, SLC12A3, MYH6, CASR,
CD52, TNFRSF11B, C6orf15, HLA-C, HLA-DQB1, NR3C2, HLA-DQA1, IL17A, HLA-A, F13B, FGF23, KCNJ12, KCND2, F8, PRKAR1A, PPARGC1A, TNNI3, TGFB1, SLC2A2, SECISBP2, SOST, ACP5, ADIPOQ, COL1A2, SERPINE1,
CXCL10, KCNA3, GH1, NPY, IL4, TRHR, TOR1A, SLC2A4, CCL2, SSTR2, EDNRA, GHSR, GPX3, RYR1, CSF3, DUOXA2, MB, AKT1, CD28, KCNJ5, GPHB5, EDN1, PROP1, FCRL3, HSD11B2,
FSHR, APOB, SELENOP, DUOX2, OXT, CD40LG, GHR, AIRE, KCND3, FLNB, TGM2, ESR1, MAOB, CA1, MUSK, HP, PRKACB, SERPINA6, IL16, FSHB, MAOA, FOXP3, CYP3A4, PRKACA, NUDT10,
CD80, SERPINC1, AFP, KLF9, PRKACG, MTOR, CFC1, PRTN3, AMH, KCNJ14, MMEL1, ADM, DPP4, YY1AP1, SCN5A, IGFBP3, PPARG, SMPD4, CSH1, TRMO, SLC22A24, SLC17A4, IFNB1, TSHZ3, CYP2C9,
AGRP, INSR, TBL1Y, CSH2, ADRB3, TP53, CA5A, GPX2, LGALS3, AQP2, CYP2D6, KNG1, IL18, SLCO1A2, GPX6, GC, GPX5, F9, KCNJ1, GPX7
